Phenotype: increased circular minichromosome loss during vegetative growth
Species: Schizosaccharomyces pombe
Database: PomBase single-locus phenotype annotations
Description: A cell phenotype in which circular minichromosomes are lost at a higher frequency than normal during the vegetative growth phase of the life cycle. Minichromosome loss occurs when one or both daughter cells do not inherit copies of a minichromosome from the mother cell, and may result from failure of minichromosome replication or segregation.
Identifier: FYPO:0005372
Parent terms: is a increased minichromosome loss during vegetative growth

Genes whose perturbation gives this phenotype (2):
- pob3 (histone H2A-H2B chaperone, FACT complex subunit Pob3): pob3delta (deletion, Particle size and count assay) PMID:17614284
- pku70 (Ku domain protein Pku70): pku70delta (deletion, reporter gene assay) PMID:11226171
